Organism: Caenorhabditis elegans
Source: Alliance of Genome Resources disease annotations
Evidence codes: IEA electronic annotation

Associated genes (1):
- elac-2 (Zinc phosphodiesterase ELAC protein 2 homolog;ribonuclease Z): implicated via orthology, IEA based on TRZ1 (Sce)

Disease: infantile hypertrophic cardiomyopathy
A hypertrophic cardiomyopathy characterized by isolated hypertrophic cardiomyopathy and congestive heart failure that has material basis in mutation in the overlapping mitochondrial genes MTATP6 and MTATP8.
Identifier: DOID:0111753
Parent terms: is a hypertrophic cardiomyopathy
